Organism: Homo sapiens
Source: Rat Genome Database disease ontology annotations
Evidence codes: IAGP association of genotype and phenotype

Genes annotated directly (1):
- CNOT2 (CCR4-NOT transcription complex subunit 2): IAGP from ClinVar; IAGP from OMIM; IAGP from ClinVar PMID:25741868

Disease: Intellectual Developmental Disorder with Nasal Speech, Dysmorphic Facies, and Variable Skeletal Anomalies
A disease characterized by mildly impaired global development, speech delay with nasal speech, and dysmorphic facial features, including high forehead, midface hypoplasia, micrognathia or high-arched palate, hypo/hypertelorism, upslanting palpebral fissures, and thin upper lip.
Identifier: DOID:9003704
Synonyms: IDNADFS
Parent terms: is a intellectual disability; is a Facies; is a Musculoskeletal Abnormalities
